Relations of Homo sapiens ABI3BP in MSigDB transcription factor motif sets, through Pathway Commons

ABI3BP has its expression controlled by ATF3; CRX; FOXD1; FOXF2; HNF4A; LEF1; MEIS1; NFE2; NFE2L1; PAX4; PITX2; PTF1A.